Organism: Homo sapiens
Source: Harmonizome dataset Allen Brain Atlas Prenatal Human Brain Tissue Gene Expression Profiles
Set type: tissue
Association: gene-tissue associations by differential expression of gene across tissues
Measurement: gene expression by microarray

High expression (1188):
INTS10, FRMPD4, CYP21A2, LRRTM2, TAF1L, CYP2J2, CLCN6, C22orf31, DEPP1, LINC00421, BCAR4, AQP9, WDR27, CPNE6, LGALS9, LRRC37A16P, PSD3, SNAI3, UMAD1, ZNF34, RASEF, LINC00954, PRKG2, TBC1D10A, TBCC,
MFSD2A, IPMK, CCDC61, ZNF839, TSBP1, TNFAIP2, GPR139, AHCTF1, RBM44, SPRN, ZNF746, ZBTB38, FRMD3, ABCF1, SERBP1, FAM110B, NR2C2, FAM171B, GRM5, RXFP1, SPPL3, EPOR, FMNL1, LRRTM4, KCNH5,
BRINP3, PAQR3, TMC2, DUOX1, PRKCE, BCL9, FLJ23867, FGF10, HEXIM2, TSPAN16, ANKRD50, ERVMER34-1, GAGE12J, PHLDB1, CPSF7, MBD3, GATAD2B, OVCH1, GAGE6, GYS2, EXOC3L4, SLC25A53, IGFBP3, ZNF827, POLR3A,
MGC39545, WBP11P1, RASL11B, GOLGA6L2, KLHL35, PIP, RALGAPA2, UBAP2L, EBAG9, CIART, RUBCNL, PTPN1, HERC2, TMCC3, GSPT2, LCTL, MARK3, DPF1, CLCN4, DMP1, ABCG1, ZBTB3, CPEB4, DGCR2, KCNV1,
PYGO1, EXD3, LOC100289350, DPP6, DISP1, FOXO3, LOC100287590, LOXHD1, MET, ARHGEF11, NFATC2IP, KALRN, SEL1L2, TAS2R19, MFHAS1, KLHL20, TENM3, AKR1C4, TPST2, SLC35G4, PRO2012, PRRG3, UBTF, EEA1, DIO3,
GRIN2B, TDRD12, GRB2, AADAC, ETV1, MYO1E, FREM1, PEX11B, L1CAM, VEGFD, PSD4, ASB13, NPFFR2, PIN4P1, SGPP1, MST1P2, NBEAL2, SPTBN1, HECTD4, YPEL1, WBP11, GPR88, TPTE2P6, UBR4, KIRREL3,
AKAP17A, STAT5B, BEST1, CABYR, TMEM145, PDP2, ADAMTS3, CENPBD1P, GRID2IP, LRRTM1, SEMA4C, GREM2, ILF3-DT, MMEL1, PAK1IP1, TAF1, ACTL10, NT5DC3, POLR1B, DUSP9, IL22RA1, PDCD11, DGKE, ST8SIA5, SGMS1,
DND1P2, OSBP2, SCAND2P, ZNF829, LOC100129434, TGFBRAP1, SULF1, RPP38, GRAMD1B, DRD3, CSAD, NORAD, CDHR3, P2RY1, PARVG, ATP5MC2, DPYD, PARVB, ZNF791, TRIT1, WDR82, ACOT2, USP4, SH2D4B, PCDHB18P,
LIN28B, RHEX, PELO, ZNF699, MTCL3, MICAL2, MS4A6E, TM4SF4, PLCB2, WIPI2, ST6GAL2, TAF6L, CCDC196, RPP25, NR2F1, INPP5E, AKAP8L, ADGRB3, MIR137HG, HECW1, RUBCN, TRIM50, AFTPH, PAPOLG, ZNF765,
RORB, ADNP, LOC644083, RNF40, ELK4, CACNG2, ANKRD20A7P, BRD3, PIK3R1, PRR14L, ASAH2, P4HA3, NPR3, PDE7B, PTCD1, RAB3GAP1, TPCN2, KCNAB1, CCN2, SYBU, PTDSS2, EXOC2, CCR2, ZBTB8A, PGBD3,
USP10, ZNF425, CORO1A, ZKSCAN1, ABCC12, EP300, RAB40A, CSGALNACT1, API5, GABRA3, CHERP, OXCT2, ARF1, RBM8A, PLXND1, GNB4, ZNF721, STRIP1, ZNF727, TMEM61, NCAM1-AS1, C14orf119, MTNAP1, DDX28, KCNF1,
NUDT9P1, NKRF, TRAK1, THAP11, MYCL, DCAF5, NRIP1, EPB41L4A-AS1, CADM4, NAT10, ZNF284, DLGAP2, SLC9A1, SPOP, ADORA1, TOP1MT, RHOV, ALKBH4, SLC39A14, TUT4, TRIM23, PLD6, PRDM2, PP12613, ZNF449,
LOC645181, METTL6, UNC79, OR2T8, PTPRQ, DDX24, BTBD8, GPRIN1, TNFSF11, SHISA7, APOBEC3H, MPV17L, EMC1, TFAP2D, CLVS1, MAPRE2, PRPF3, ELMO2, CCDC7, RAB11FIP4, LRSAM1, OR6C75, P3H3, RHOXF1, TMED8,
PI4KA, XPC, ZNF365, FOXP1, ZDHHC9, RAPGEF2, ATP9A, IRF2BPL, ADIPOQ, SLC12A6, ADGRG5, TCEAL1, KDM4A, GRID1, LRIG2, HACL1, HIRA, EPRS1, IQSEC1, NBEA, N4BP1, MRPS6, SPRYD4, NAGLU, AKAP5,
LPL, FUCA1, POP1, PARP16, OR10G9, PGBD4, SNX9, LSG1, MIR4453HG, ACKR1, MOSMO, ATP2B4, LEO1, MPHOSPH8, COQ8A, DUSP2, COQ7, NTSR1, USP27X, NGFR, LINC01260, MAPRE3, MTRFR, PDE11A, ZNF512B,
TMEM132E, CEP68, TAFA2, CCSER1, CARNMT1, SNX29P2, LNX2, LOC100131510, MBLAC2, SLIT1, PDE5A, MIER1, H1-6, TMIE, ASB14, CTU1, FAM106A, ZNF621, CABIN1, ZGRF1, C3orf36, CNIH3, ARHGAP35, ARHGAP20, FOCAD,
C2CD4D, PHF21A, CLIP1, CYP2U1, KLHL9, LSMEM2, EIPR1, STK4, UVRAG, ASCL2, NR4A2, GTF3C4, ZNF532, ZNF318, CEMP1, TLR2, HSF4, GSPT1, MARK1, CCDC107, NSG2, SH2D4A, MAP3K4, SNCB, EP400,
ZDHHC14, INO80, MST1L, ZNF554, GUCY2D, UBE2Q1, USP42, NRXN1, MZF1, GEMIN5, GLI4, ARRDC1, PNPLA6, PHF3, MAP2, ZC3H8, KCNG1, DLGAP1, SH3RF3-AS1, GLYR1, CSMD2, ADAMTS19, TMEM39B, SNHG17, RBM12B,
CDH13, VPS18, SLC29A4P1, OSBPL8, TBATA, CBX1, JADE2, PCDH8, FOXR2, MACF1, CCR7, NPR2, RAD23A, STAP1, FCRL3, BRSK2, RIMBP3, KCNMB4, LMO3, ANAPC1, SMAD7, PRKAB2, TMEM121, LINC01140, CES5A,
POLR3GL, MAGI2, BCAS3, MEIOC, MYRIP, UBN1, LRFN2, LOC442572, SUOX, WASL, SMG7, DLG2, KCNK1, CDH12, ANKS1B, ARNT2, CXCL1, FOSL2, LPA, SMARCA4, GORASP2, AGFG2, CENPT, CAMK1, PCDHAC2,
ZFP14, C1QTNF2, GPAA1, FAM120B, ZNF749, KPNA3, PDE2A, SLC30A10, LOC644450, USP22, ZMYM3, SNHG32, GPRIN3, NIBAN3, ZNF331, STON2, STX3, MEPE, EEFSEC, ZDBF2, GRPEL1, PRPF6, FAT4, AGAP3, CCL28,
CHRM5, TFIP11, PHF1, SH3GLB2, ZNF214, GPR62, RBFOX2, CADM3, EPB41, AHRR, MAP3K19, NCOA5, MTF1, PWWP3B, PUM1, CETN4P, EPB41L4A, SUCO, PGS1, MATN2, CX3CL1, NAAA, FA2H, ZNF300, CELF5,
STMND1, SPMAP1, EZH1, C15orf61, MATN1-AS1, VARS2, FLYWCH1, TERF2IP, SEC24D, CUL7, HMG20A, ZNF622, CITED2, ARHGAP21, PNMA2, FLT3, RCOR1, PPM1M, EIF4E1B, CRIPTO3, MYCBP2, PPP1R12B, TMEM234, PHF2, ZNF354C,
LAMP3, CEP295, ZC3H18, BARD1, B3GALT2, CPT1B, DUSP23, SETD1B, TEKT5, PUM2, MAGEB3, PRPF4, CD163L1, CADM1, PCDHA5, ZNF174, MARCKSL1, CELF6, CYTH1, LARP4B, C5orf24, WASHC2C, STAT2, DCN, ZNF500,
MAD1L1, MAPKBP1, PRORSD1P, RPS6KA3, PARP2, SLC35E3, NOP56, ACP7, SMR3B, TEKT3, TRIM74, TGOLN2, DNAH2, PRDM4, RNF41, LOC157562, YY1P2, TPPP, SEC24C, PCDHA1, RFPL1S, USP25, KCTD13, PCDH1, INSR,
EMSY, CANT1, ADARB1, LOC171391, IGF2R, FBXO38, ANKRD20A11P, ACSM1, GPR21, SLC25A34, RGS7BP, GNG2, BAIAP2L1, CNNM4, OR3A1, BDNF-AS, FAM217B, SLC8A3, VPS16, MBNL1, LYRM7, EDC3, NNAT, TENM4, USP2,
BCLAF1, MGC16142, QRICH1, ARHGAP32, MED13L, TSPEAR, PILRA, FBXO48, CAND2, LOC388242, DSCAML1, SRSF5, KAT6B, GPR107, LOC100130700, ZNF17, FCRLB, ZNF281, NEURL1B, ZBTB35, FPGS, LOC646976, TEX35, ZFP82, PUS1,
POP7, HYOU1, UFL1, RPTOR, PLPPR5, LOC100130093, LDB1, ZNF793, DIAPH1, ARHGEF7, TRIB2, ZNF121, NTM, HEATR6, PKD1, TMEM109, GPD2, ELAPOR2, KRTAP10-1, CAMKV, SLC9B2, KLF9, MGC45800, PAH, ENTREP2,
SLC2A9, TIGD5, WDR59, XDH, ELP3, LOC284242, IPO8, ACVR2B, AFF3, AREG, IGFBP5, BPTF, CRISP1, LINC00588, UBQLNL, ARHGEF12, CORO2A, AMDHD2, GIGYF2, ABI3BP, SOX4, ZSCAN5A, KLHDC3, NOL8, CCDC144NL,
TOB2, LOC283861, CALCOCO1, FHIP1B, KRTCAP3, TIGD6, SCAF4, KDM4B, FARP1, IPCEF1, GNPNAT1, THNSL1, NEURL4, ZNF606, GABBR2, GAPVD1, PCLO, SCN1A, MYO16, DMAP1, CDK5R1, RCBTB2, UBA1, TXLNA, PLPP6,
ZER1, REV1, CLIC2, TRIO, OR2T33, TMEM144, HEY1, ISLR2, MYOM2, PLXNA4, CPLX3, LOC554174, RERGL, MIGA2, ZNF221, VIRMA, RBM33, TTLL11, ZXDB, HTR2A, MICU1, GID8, HMGN3-AS1, DIP2C, BCAR1,
OR2L3, PRRT2, RADIL, ZFP69B, ARMC3, ACVR2A, HLA-DPA1, SCYL1, PI4KAP2, CMIP, CRMA, ZNF620, MTHFD2L, OVCH2, HDHD3, FBXO21, OXSR1, RRP9, RYR2, DOC2A, EXOC4, CSKMT, CCKBR, RAB9A, XXYLT1,
PRUNE1, ZNF706, PNO1, TRPC4AP, TET3, LRFN3, NKIRAS2, RAB33A, STAMBPL1, LENG8, SLC25A29, CRIP2, CATSPERQ, RUSC2, CTAGE15, GPR173, ARMC7, PHF8, EHMT2, PLA2G4C, SUGT1P3, SPDYA, SPTAN1, DPP4, MACROD1,
VPS33A, SATB1, FEN1, RANGAP1, GRIA1, TLR6, ZNRF1, ELK1, TAS2R7, PHACTR3, PSMD7, ADCY3, HELZ, CORT, ALKAL2, USP9X, ZNF513, PCOLCE2, TMEM150C, KLHDC4, CADPS2, STXBP3, RGPD4, TNNI3K, SRFBP1,
ERC1, ARID1A, WDR6, CKAP5, IGF2BP2, CC2D1B, PNPO, OCM2, LOC392264, TMEM115, KHDC3L, CDK19, TRPC1, MTMR4, NRSN1, CNOT10, POM121B, SIRAL2, LEAP2, AP2S1, TDRD10, PSMD2, DDX42, HOXB4, SHISAL1,
KIAA1217, HCRTR2, LINC00921, DDX17, MAN2B2, MST1, YIPF3, HDHD5, POPDC1, DPPA3P2, SDAD1, KCNE2, CCDC12, PHLDB3, ITPR1, UTP14A, DBIL5P, STARD6, EDIL3, PURG, RIC3, AASDHPPT, GPR83, ULK3, C3orf62,
SLC16A7, RSPRY1, TRANK1, FOXJ2, SPMIP8, ZNF607, NPM2, KCNH1, SCG5, TMEM59L, SYNPR, EAF1, CD70, KLF2, CDK7, DENND4A, AKAP9, NKG7, DLGAP4, COG1, KDM1B, PAN2, YPLR6490, KDM6B, IFT122,
MARCHF11, STAG3, GNPTAB, NAA35, CD200, RPS4Y2, ZNF200, SRSF8, SP2, GUCY2C, PTGES, RHBDL3, RTL6, LINC02907, CCDC166, ZCCHC18, C3orf80, PDCD7, WDR25, PFKM, ZNF616, LOC645195, GPR176, PEX5, CYP27B1,
DYRK3, MANSC1, PRRC2A, TAF4B, RBM24, LINGO1, CTU2, IER3, STK36, TRAPPC2, SAMD1, STK32B, RAB24, INTS11, NWD2, ACOT4, TBC1D10C, LINC00471, MAN2C1, PPP1R3D, ATMIN, SLBP, SERINC3, APMAP, SLC35E2B,
TMC7, HEXD, MORC2, CLEC16A, GABRB3, MPO, TEKT2, FZD1, RNF2, RNF121, TUT7, OCIAD2, ENC1, F12, PES1, AXIN1, DCAF1, KCNIP2, SNX32, ATF7IP, DDX51, ZNF782, MYL7, MMP25, CLPTM1,
GABRG3, USP20, ACAD11, DLG1, INO80B, STARD13, ZNF8, DDX19B, OR4K2, ARK2C, LYSMD1, LYPLA2P1, BORCS6, POU6F2, CFAP97D1, MOBP, SLC35D4, ALDH1A2, ARFGEF3, BMAL1, PRCC, POR, CYP1B1-AS1, LOC554206, SNCA,
RBM22, FXYD6, FRA10AC1, PANK4, XKR7, KCNJ1, KMT2B, CARS1, PLXNC1, LPAL2, CAMK2B, NKAPL, CCM2L, VMA22, LOC646548, XPO7, PBRM1, KIDINS220, ATG16L1, ZSWIM9, HP1BP3, HECW2, TWF2, OLAH, TUB,
FUBP3, MBD5, GTSF1, RAD54L2, C9, R3HDM2, CCNT1, GRIA2, VRK1, ZBTB45, CEBPD, ADCYAP1R1, PRRT1, B3GAT3, TMED9, HAUS2, SLC7A5P2, ZNF710, NELFB, TSHZ3, RAI2, SLC45A1, CHST8, SLC18A1, ASTN1,
CCDC47, CNTNAP4, PHYHIP, PCGF1, APOBEC4, PCDHAC1, ARL17B, ARPIN, MLF2, CRAMP1, DDX41, AUTS2, LOC728743, PCDHA13, MYH11, ANKRD20A5P, MCOLN1, DHX30, YY1, TAF7, TXNIP, DMPK, PLD1, ATP2C1, CLMN,
PCSK5, TMEM35A, COASY, CEP85L, CTDP1, MIIP, SEC24A, ZYG11B, CEBPB, ZNF136, CCNT2, C20orf96, LLGL2, HPX, NIPA1, ID2, FGD6, FAM135A, PDE4D, ZNF527, TGFBR3, PTGER3, NXF5, GPR158, GRIN1,
IGF1R, SYN3, ARGLU1, PRKACB, GABRA5, RPS6, EIF3D, KBTBD6, DEF6, ACIN1, KLHL36, C11orf68, SAMD8, CRMP1, GMEB1, ZNF148, LOC391322, NPY1R, CSMD1, NFYC, GARNL3, ISG20L2, KIAA1549L, KIFC3, NFS1,
SPATA6L, SDHAP1, SLC68A1, TMEM184B, PTGER4, TSPO, SEC63, ALLC, CRK, SDC3, CDC5L, KLHDC1, MAN1A2, RESF1, MAU2, RNF150, SORCS3, CHAC1, CAP2, ZNF551, NAV1, WDR47, PDE8B, BOD1L1, SLC6A15,
COLQ, DCLK1, SNED1, KCNS3, CSTF2T, RNF113A, ZNF778, TNIK, ENPP2, PDE1A, PCDHB6, USP32P1, CFAP47

Low expression (415):
SLC12A4, P2RX6, DPP7, CLDN19, CBR4, EEF2KMT, LOC643201, AR, NIPSNAP2, FHL2, ZBTB8OSP1, CALCB, BBIP1, SHOX2, TMTC3, PLCXD2, APOBEC3B, PSTPIP1, COX17, NLRX1, GZMB, DMRTC1, CDC25A, KRTDAP, LRP2,
SERPINB1, MTMR10, CEACAM4, MAK, ZIC4, ADAMTS9, FSTL4, H4C8, METTL21A, PRR5L, LGALS3BP, ESRRB, PPARA, SAMD11, CMC1, PNP, KCTD9P6, FGFR1, LRRC30, GLTP, EDN3, ANKRD9, RGN, AIRE, CENPB,
IGSF1, TMEM176A, SLC37A2, LOC653653, RASSF10, ZNF367, NXPH4, PTGFRN, LOC442113, OAS2, ADSS1, IQCH, MYL12A, MMP14, TMEM141, TICAM1, ZFHX4, GSTO1, SPNS3, CFAP144, MSRB3, PKMYT1, IRF2, DPY19L4, OSM,
HSD17B8, HEMGN, DNAI3, MYCBP, FSTL1, SPATA31D1, E2F1, PLAAT4, GDPD2, GLIS1, CHST4, PPP1R13L, SAT1, CYTOR, PMEPA1, ALDOB, ANKRD35, MARCHF10, EFCC1, BBOX1, TONSL, OR9Q1, ARHGAP12, DEFA3, STN1,
POMGNT1, TTN, HTR3B, NTRK1, SUPT3H, SLC6A5, HAPLN3, MKKS, GCH1, SEPHS1, PDCD4, COPZ2, DMBX1, MT1B, CD52, S100A4, PRB1, C4A, ST7-AS1, DEPDC1B, CHKA, VSX1, CIMIP5, SUMF1, CPT2,
ATAD2, SLC12A1, TBC1D1, ADIRF, F3, IFT25, NFKBIZ, PPP1R1C, M1AP, MRGPRX1, HMMR, SPINK1, PLEKHB1, SERTAD4, GLIS3, EFNA4, ARAP2, HPD, HIGD2A, PADI4, DARS1, KCNE5, KRT17P5, POMT2, ASPG,
SFT2D2, ZP2, MICA, MAT2B, TSPAN6, USP45, TTC12, ZFP42, KIAA1755, OR4F21, HELT, SPPL2A, ITGAL, RAB32, SUCLG2, SERTAD4-AS1, CHMP4C, LOC441268, PAGE1, FUT6, CNTFR, MORN2, ACBD7, PEX11A, CRYAB,
KRT10-AS1, PSKH1, LPCAT1, PALD1, HSD3B7, CKAP2, SUGCT, PCBD1, HDC, HOXD3, CDC25B, AGT, HLCS, FPGT, SCARF1, IL17B, EFEMP2, F13A1, UBE2F, TNFRSF11B, C22orf42, GLDN, ANGPTL6, SBSN, CMC2,
PHF11, RSPO4, CDK2AP1, DNAH9, ABHD12B, SPDYC, SERPINA3, TDRD1, LHX1, TFPI2, LAMA1, STAT5A, SRI, A2ML1, IZUMO2, POLN, GNG12, ABCA6, KCTD9, FABP4, HSDL2, RPP25L, PF4V1, PGA3, GYG2,
COPA, SLC1A3, PARPBP, KLHDC7A, RAB3IL1, KCNA5, CCL5, CFAP45, SMO, C1QTNF12, LRP10, GGTLC2, TRDN, FLJ30679, IL17D, ABTB1, DHFR2, ROR2, ABCC6, SIX3, CDHR1, PHACTR2, NOX5, HSPB6, LMAN1,
ANP32D, TREX1, LIN52, NKX3-1, NKX6-1, TTC39A, RGS22, CLDN9, DNAH1, LOC730268, TBXT, DEFB136, SPINK5, NKX3-2, RPH3AL, MARCHF8, GUCY2F, GFAP, MFGE8, PHYHD1, LFNG, ZG16B, CDH23, NAPSB, DNAJC22,
RBMS1, PLCB3, MLKL, C20orf202, MT1A, ACSBG1, ZIC5, HOPX, LOC729839, FAXDC2, LOC100272217, ATAD5, LRRC70, REXO2, TTC29, CDC25C, STON1-GTF2A1L, PROC, PTK7, SYT10, PRLH, DLEU1, NKX6-2, KRTAP19-6, POFUT2,
NSMCE2, APOC1, PAX2, FERMT1, ZNF767P, AQP7, S100A16, TMCO2, KMT2D, CFAP65, CRYZ, S1PR1, GSTM4, SKA3, AEN, TCF7L1, TNFRSF8, RHOH, MELK, UBAC2-AS1, BCL2L12, CATSPER3, MRPL35, FUT3, MAST4,
PNPLA1, MXRA7, SLC27A6, CPA3, MYBPC2, PDGFRL, ECI1, FAM47C, ACAA2, HAPLN4, CDH15, RAMP3, CRB2, JKAMP, PCBP3, ZNF568, FAIM, TNNI2, CCL21, CREBL2, MARCO, ADAM28, KLK13, MELTF, EFCAB11,
SCLY, RGS1, APOC4, CDKN3, RAPSN, SKAP1, TGIF1, CTNNA3, ERMAP, DNAJB6, KRTAP19-4, TGFB1I1, TNFRSF12A, GPX7, KLHL33, HERC6, WDFY3-AS2, ARHGEF5, RNF17, SPATA25, SLC7A5, EIF4E, KAT2B, FOXB1, CAAP1,
SNAP23, RAD51AP1, COMMD1, LCE3D, NUDT13, SCYL3, MTAP, UBXN8, PRR16, CYS1, PPP1R3C, TRHR, SH2D3A, DCC, TEAD3, PCSK6, PCAT4, OLIG3, PRX, KRTAP6-1, IL7R, NUDT8, OR8U9, CST6, NET1,
ABCD3, ASB15, IL17RC, NMBR, CASD1, INTS6, MDFI, CD37, TFF3, PCDHB1, SIT1, BAK1, PBLD, KLRC3, KCNN4

Set: deep layers of caudal entorhinal cortex
